# ICA 110381

Organism: Homo sapiens
Source: Probes & Drugs

Targets (4):
- KCNE1 (potassium voltage-gated channel subfamily E regulatory subunit 1): cellular pActivity 4.82
- KCNQ1 (potassium voltage-gated channel subfamily Q member 1): cellular pActivity 4.82
- KCNQ2 (potassium voltage-gated channel subfamily Q member 2): cellular pActivity 6.42
- KCNQ3 (potassium voltage-gated channel subfamily Q member 3): cellular pActivity 6.42
